# GOBP_POSITIVE_REGULATION_OF_CELL_ADHESION

Organism: Homo sapiens
Source: MSigDB 2026.2.Hs, GO biological process

positive regulation of cell adhesion

Members (438):
HMGB1 CD47 LILRB2 CDC42 CSPG5 MYADM GLI2 SMARCB1 ARID1A EPB41L5 FOXO3 LEP IL4 PTPN11 NLRP3 AKT1 CX3CL1 HTN1 LAMB1 MMRN1 WNT4 STX4 CCL28 CCL5 MIR27B
NCK2 PTPRC EFNB2 CD86 TGFBR2 HLA-DQB1 ERBB2 BRD2 HLA-DRB4 AZU1 HYAL1 EPB41L4B CCL2 IL10 PYCARD SFN CXCL13 EMILIN1 DAB2 GPR65 COL16A1 HLA-G BCL6 NRG1 MAP4K4
ITGB2 CD36 P2RY12 CCR7 ARID1B ANXA1 ARID2 PIK3R6 GFUS GP6 CD27 ITGAV NCK1 PDPK1 TESK1 PTPN6 ETS1 HLA-DRB3 ADGRG1 B2M MIR92A1 IRAK1 LCK DUSP10 HLA-DQA1
RELL2 SMAD3 IL1B HTR2A PIK3CD CD160 PKP1 CD55 FOXP3 NODAL CBFB NDNF FLOT2 VAV1 CCL21 ZFHX3 LYN PTPRJ ANK3 SIRPB1 LIF SMARCD1 FGB SELP TNFRSF13C
BRD7 DAG1 STK4 ADAM19 SOX13 FUT1 FUT4 ZP4 ATM ACTB TEK PRSS2 ZBTB16 SOX12 PPM1F ZMIZ1 PRKCQ EPO SOCS1 CD70 FGA EP300 STX3 S100A10 CFL1
HLA-DOA UNC13D TGM2 YES1 CD81 SMARCD2 RHOD COL26A1 IL12RB1 BRD4 HSPH1 CD6 IL36B NFAT5 CASS4 DISC1 LAMC1 NR4A3 PNP NID1 GSK3B PODXL MALT1 PTK2 VSIR
PHF10 FUT3 AFDN RAG1 ACTL6A TFRC IL15 FBLN1 FERMT1 SOCS5 HLA-DRB1 NOD2 MIR519D GCNT2 GLI3 NCKAP1L CD1D NR5A2 NFKBIZ ITGB3 PTPRU CD276 CD63 HHLA2 SRC
VIT TESPA1 DOCK5 TNFRSF18 VEGFA PRKCZ CARMIL1 CSF1 ALOX5 MIR21 CEACAM6 KLRC4-KLRK1 CRKL NRP1 CITED2 OPA1 FOXA2 P4HB UTRN PRKCA LGALS9 TPM1 RET IL7R FBLN2
MAP3K8 RASAL3 ICOSLG DSG2 CHRD ALOX15 TGFB2 CRK ZP3 IL6ST FGG FRMD5 GSK3A XBP1 BMP7 IL23R VNN1 CDH13 FLNA IL12RB2 KLRK1 ZAP70 CHST2 ICOS FN1
HLA-DMA EDIL3 ARL2 F11R AP3B1 NKAP FOXA1 HLA-DRB5 HAVCR2 FADD CCDC80 SIRPG KLHL25 ADAM9 CD5 BAG4 EMID1 NPY TNFSF9 RELA PLAUR IGF2 LAMA2 TRIOBP ZBTB1
ABL2 TNFRSF14 CD4 HLA-DPA1 PIEZO1 MFSD2B SERPINF2 FERMT2 IL21 IL18 CD209 FYN APOA1 MAGI1 SMARCE1 MIR128-1 SMARCD3 GATA3 SYK HLA-DMB AGR2 SIRPA IL2RG HAS2 PCK1
CD44 IGF1 SMARCC2 CD274 NEDD9 IL1A ECM2 CYRIB PLEKHA2 SFRP1 ELANE SLC7A1 CTNNB1 TNFSF11 CSK SFRP2 XCL1 CCR2 HRG FBXO38 ACTL6B PRKAA1 CALR RAC3 VCAM1
RREB1 IGFBP2 LEF1 CHST4 YWHAG ILK AGER EFEMP2 PTPN23 TRAF6 ABL1 MTOR PPP3CA PDGFB HACD1 RRAS TMIGD2 TJP1 BMI1 CD28 SART1 NPNT IBSP SMARCA2 ARHGEF7
EPHA1 SOX4 HLA-DOB PKP3 KLHL22 PDPN AMBRA1 CXCL12 HLA-DQB2 EMILIN2 IL6R IL12A KDR RHOA FOXC2 ITGA5 OLFM4 FCHO1 IL23A CD46 CDK6 SMARCC1 ADAM8 RARA SMARCA4
CR1 CARD11 HLA-DRA SLAMF1 RIN2 SDC4 IHH TNFSF18 DOCK8 RAC1 THY1 CCL25 CD80 ST3GAL4 HLA-E RUNX1 TGFB1 C1QBP CD40LG LILRB4 EPHA4 MYOC ROCK1 LAMB2 CTSG
EBI3 SELE HSPD1 ITGB1BP1 ITGA2 RASGRP1 SAA1 RUNX3 DENND6A GCNT1 LAMA1 IL6 AIF1 PTK2B HLA-DPB1 TFE3 NFKBID CLECL1 IL2 FUT7 CCDC88B TNFSF4 HPSE PLPP3 PRKD2
HLA-A TNF CD3E CCL19 ITGA4 IL2RA MDK PBRM1 SKAP1 TSC1 TMEM102 EMP2 CIB1 SHH TNFSF14 CAV1 RNASE10 TYK2 MEGF10 IL12B CD24 DUSP26 SMAD7 DPP4 IL7
JAK1 JUP ZBTB7B FSTL3 JAK2 ANKRD28 DOCK1 MIR30B DMD HLA-DQA2 IL4I1 KAT5 RHOH

Exact source: GO:0045785
